Ciliary Membrane (GO:0060170)
Homo sapiens, Enrichr library GO Cellular Component 2026

Set type: genes annotated to a Gene Ontology cellular component
Resource: http://www.geneontology.org/

Genes (49):
- ADCY3 (adenylate cyclase 3)
- ARL13A (ARF like GTPase 13A)
- ARL13B (ARF like GTPase 13B)
- BBIP1 (BBSome interacting protein 1)
- BBS1 (Bardet-Biedl syndrome 1)
- BBS2 (Bardet-Biedl syndrome 2)
- BBS4 (Bardet-Biedl syndrome 4)
- BBS5 (Bardet-Biedl syndrome 5)
- BBS7 (Bardet-Biedl syndrome 7)
- BBS9 (Bardet-Biedl syndrome 9)
- CASK (calcium/calmodulin dependent serine protein kinase)
- CNGA2 (cyclic nucleotide gated channel subunit alpha 2)
- CNGA4 (cyclic nucleotide gated channel subunit alpha 4)
- CNGB1 (cyclic nucleotide gated channel subunit beta 1)
- DRD1 (dopamine receptor D1)
- DRD2 (dopamine receptor D2)
- DRD5 (dopamine receptor D5)
- EFCAB7 (EF-hand calcium binding domain 7)
- EVC (EvC ciliary complex subunit 1)
- EVC2 (EvC ciliary complex subunit 2)
- GPR157 (G protein-coupled receptor 157)
- GPR161 (G protein-coupled receptor 161)
- GPR45 (G protein-coupled receptor 45)
- GPR88 (G protein-coupled receptor 88)
- GRK2 (G protein-coupled receptor kinase 2)
- HHIP (hedgehog interacting protein)
- MC4R (melanocortin 4 receptor)
- MOSMO (modulator of smoothened)
- OPN1MW (opsin 1, medium wave sensitive)
- OPN1MW2 (opsin 1, medium wave sensitive 2)
- OPN1MW3 (opsin 1, medium wave sensitive 3)
- OPN1SW (opsin 1, short wave sensitive)
- PKD1 (polycystin 1, transient receptor potential channel interacting)
- PKD1L1 (polycystin 1 like 1, transient receptor potential channel interacting)
- PTCH1 (patched 1)
- PTCH2 (patched 2)
- RHO (rhodopsin)
- SCNN1A (sodium channel epithelial 1 subunit alpha)
- SEPTIN2 (septin 2)
- SHANK2 (SH3 and multiple ankyrin repeat domains 2)
- SHANK3 (SH3 and multiple ankyrin repeat domains 3)
- SMO (smoothened, frizzled class receptor)
- SSTR3 (somatostatin receptor 3)
- TCTN2 (tectonic family member 2)
- TCTN3 (tectonic family member 3)
- TMEM17 (transmembrane protein 17)
- TMEM231 (transmembrane protein 231)
- TMEM67 (transmembrane protein 67)
- TTC8 (tetratricopeptide repeat domain 8)
